Organism: Saccharomyces cerevisiae S288C
Source: Gene Ontology annotations
Aspect: molecular function
Evidence codes: IBA biological aspect of ancestor; IEA electronic annotation

Genes annotated directly (2):
- YBR220C (uncharacterized protein): enables, IEA; IBA
- YBR219C (uncharacterized protein): enables, IEA

GO term: acetyl-CoA transmembrane transporter activity
Enables the transfer of acetyl-CoA from one side of a membrane to the other. Acetyl-CoA is a derivative of coenzyme A in which the sulfhydryl group is acetylated; it is a metabolite derived from several pathways (e.g. glycolysis, fatty acid oxidation, amino-acid catabolism) and is further metabolized by the tricarboxylic acid cycle. It is a key intermediate in lipid and terpenoid biosynthesis.
Identifier: GO:0008521
Parent terms: is a organophosphate ester transmembrane transporter activity; is a nucleobase-containing compound transmembrane transporter activity; is a sulfur compound transmembrane transporter activity
